Organism: Mus musculus
Source: MSigDB 2026.2.Mm, Mammalian Phenotype Ontology

Members (11):
Pls1 Ezr Crb3 Ehbp1l1 Ush1c Wasf1 Rab8a Sav1 Myo5b Igf2bp1 Ap1m2

Gene list: MP_ABNORMAL_SMALL_INTESTINAL_MICROVILLUS_MORPHOLOGY
any structural anomaly of the additional extensions of the villi of the small intestine which protrude from the apical surface of the epithelial cells lining the villi; the microvilli increase the absorptive surface area of the small intestine by approximately 600-fold
Exact source: MP:0008109
